Organism: Homo sapiens
Source: miEAA, miRPathDB GO Biological process mature

microRNAs (2):
hsa-miR-133a-3p hsa-miR-133b

microRNA set: TORC2 signaling
